# dwg (deformed wings)

Organism: Drosophila melanogaster
Source: TFLink, small-scale evidence

Targets (1):
- CG31211 (uncharacterized protein): DNase I footprinting,inferred by curator [ORegAnno,REDfly]; PMID 20965965, 10465787, 26578589
